Gene list: positive regulation of meiotic cell cycle
Species: Homo sapiens
Database: Harmonizome dataset GO Biological Process Annotations 2015
Description: Any process that activates or increases the frequency, rate or extent of progression through the meiotic cell cycle. (Gene Ontology, GO_0051446)
Link: http://amigo.geneontology.org/amigo/term/GO:0051446
Set type: biological process

Genes (14):
CAMK2B, DAZL, DMRT1, MSX1, MSX2, NPM2, OVOL1, PIWIL2, PLCB1, PRDM9, SIRT2, UBE2B, WNT4, WNT5A
